# GBAF complex subunits

Organism: Homo sapiens
Source: HGNC gene groups

References: PMID:29374058.

Members (13):
ACTB, ACTL6A, ACTL6B, BICRA, BICRAL, BRD9, SMARCA2, SMARCA4, SMARCC1, SMARCD1, SMARCD2, SMARCD3, SS18

Identifier: HGNC group 1606
Parent terms: subgroup of SWI/SNF related BAF chromatin remodeling complexes
